Organism: Homo sapiens
Source: Harmonizome dataset GO Biological Process Annotations 2025
Set type: biological process
Association: gene-biological process associations from curated gene annotations
Measurement: association by literature curation

Genes (11):
EXOSC4 ZCCHC7 EXOSC5 EXOSC10 DIS3 EXOSC8 DXO EXOSC9 XRN1 EXOSC6 EXOSC7

Gene list: nuclear mRNA surveillance
The set of processes involved in identifying and degrading defective or aberrant mRNAs within the nucleus. (Gene Ontology, GO_0071028)
Link: http://amigo.geneontology.org/amigo/term/GO:0071028
